GO term: Delta24-sterol reductase activity
Species: Gallus gallus
Database: Gene Ontology annotations
Description: Catalysis of the reaction: NADP+ + 5-alpha-cholest-7-en-3-beta-ol = NADPH + H+ + 5-alpha-cholesta-7,24-dien-3-beta-ol.
Identifier: GO:0050614
Synonyms: D24-sterol reductase activity
Parent terms: is a oxidoreductase activity, acting on the CH-CH group of donors, NAD or NADP as acceptor
Aspect: molecular function
Evidence codes: IEA electronic annotation

Genes annotated directly (1):
- DHCR24 (24-dehydrocholesterol reductase): enables, IEA
